Organism: Mus musculus
Source: Gene Ontology annotations
Aspect: biological process
Evidence codes: IMP mutant phenotype

Genes annotated directly (1):
- Gdf11 (growth differentiation factor 11): acts upstream of or within, IMP (occurs in spinal cord) PMID:16790475

GO term: spinal cord anterior/posterior patterning
The process that regulates the coordinated growth and differentiation that establishes the non-random anterior-posterior spatial arrangement of the spinal cord.
Identifier: GO:0021512
Synonyms: spinal cord anterior-posterior patterning
Parent terms: is a anterior/posterior pattern specification; part of spinal cord patterning
